Organism: Homo sapiens
Source: miEAA, GO Annotations indirect mature

microRNAs (353):
hsa-miR-6515-3p, hsa-miR-374b-5p, hsa-miR-6826-3p, hsa-miR-7856-5p, hsa-miR-510-5p, hsa-miR-6846-5p, hsa-miR-6721-5p, hsa-miR-548aw, hsa-miR-493-3p, hsa-miR-6088, hsa-miR-519a-5p, hsa-miR-410-3p, hsa-miR-450b-5p, hsa-miR-340-5p, hsa-miR-4270, hsa-miR-564, hsa-miR-4762-3p, hsa-miR-27b-3p, hsa-miR-484, hsa-miR-302c-5p, hsa-miR-6882-5p, hsa-miR-1277-5p, hsa-miR-579-3p, hsa-miR-4253, hsa-miR-1304-5p,
hsa-miR-548d-3p, hsa-miR-891b, hsa-miR-6516-3p, hsa-miR-548ah-3p, hsa-miR-378g, hsa-miR-3660, hsa-miR-1236-3p, hsa-miR-6848-5p, hsa-miR-4304, hsa-miR-6510-5p, hsa-miR-1-3p, hsa-miR-612, hsa-miR-4256, hsa-miR-5189-5p, hsa-miR-5590-5p, hsa-miR-19a-5p, hsa-miR-548z, hsa-miR-4486, hsa-miR-676-5p, hsa-miR-19b-3p, hsa-miR-375-3p, hsa-miR-648, hsa-miR-122b-3p, hsa-miR-569, hsa-miR-548ae-3p,
hsa-miR-5192, hsa-miR-548j-3p, hsa-miR-3617-5p, hsa-miR-23a-3p, hsa-miR-5700, hsa-miR-625-5p, hsa-miR-519c-5p, hsa-miR-548bb-3p, hsa-miR-1827, hsa-miR-4295, hsa-miR-4696, hsa-miR-570-5p, hsa-miR-196a-5p, hsa-miR-3646, hsa-miR-518f-5p, hsa-miR-6887-5p, hsa-miR-3136-5p, hsa-miR-548ac, hsa-miR-4692, hsa-miR-4470, hsa-miR-7159-5p, hsa-miR-4530, hsa-miR-3665, hsa-miR-4709-3p, hsa-miR-4518,
hsa-miR-493-5p, hsa-miR-106a-3p, hsa-miR-1208, hsa-miR-1237-5p, hsa-miR-4697-5p, hsa-miR-6730-3p, hsa-miR-548aj-3p, hsa-miR-6079, hsa-miR-7112-3p, hsa-miR-4789-5p, hsa-miR-1305, hsa-miR-7851-3p, hsa-miR-4678, hsa-miR-3167, hsa-miR-4760-3p, hsa-miR-6743-5p, hsa-miR-454-3p, hsa-miR-4802-3p, hsa-miR-107, hsa-miR-5582-3p, hsa-miR-4311, hsa-miR-6862-5p, hsa-miR-4659b-3p, hsa-miR-3613-3p, hsa-miR-6765-5p,
hsa-miR-524-3p, hsa-miR-664a-3p, hsa-let-7a-5p, hsa-miR-548e-3p, hsa-miR-6729-5p, hsa-miR-548am-3p, hsa-miR-6077, hsa-miR-26b-5p, hsa-miR-3187-5p, hsa-miR-6795-5p, hsa-miR-516b-3p, hsa-miR-181a-5p, hsa-miR-3679-3p, hsa-miR-4649-5p, hsa-miR-423-5p, hsa-miR-519b-5p, hsa-miR-6892-3p, hsa-miR-4639-5p, hsa-miR-3142, hsa-miR-4453, hsa-miR-1272, hsa-miR-6873-5p, hsa-miR-155-5p, hsa-miR-875-5p, hsa-miR-613,
hsa-miR-21-3p, hsa-miR-1250-3p, hsa-miR-4640-5p, hsa-miR-4668-5p, hsa-miR-6719-3p, hsa-miR-490-3p, hsa-miR-548a-3p, hsa-miR-4763-3p, hsa-miR-432-3p, hsa-miR-4538, hsa-miR-6808-5p, hsa-miR-943, hsa-let-7f-5p, hsa-miR-8084, hsa-miR-502-5p, hsa-miR-6841-3p, hsa-miR-505-3p, hsa-miR-1911-5p, hsa-miR-421, hsa-miR-5580-3p, hsa-miR-142-3p, hsa-miR-520g-5p, hsa-miR-3185, hsa-miR-1324, hsa-miR-5197-3p,
hsa-miR-6893-5p, hsa-miR-3978, hsa-miR-29b-3p, hsa-miR-511-3p, hsa-miR-4439, hsa-miR-1972, hsa-miR-1279, hsa-miR-206, hsa-miR-6741-5p, hsa-miR-130a-3p, hsa-miR-4495, hsa-miR-6722-3p, hsa-miR-1261, hsa-miR-211-3p, hsa-miR-548f-5p, hsa-miR-7110-3p, hsa-miR-4729, hsa-miR-4526, hsa-miR-6887-3p, hsa-miR-6817-3p, hsa-miR-4306, hsa-miR-1193, hsa-miR-1290, hsa-miR-890, hsa-miR-4488,
hsa-miR-3666, hsa-miR-5589-3p, hsa-miR-570-3p, hsa-miR-6734-5p, hsa-miR-548an, hsa-miR-6734-3p, hsa-miR-6867-5p, hsa-miR-1266-5p, hsa-miR-6871-3p, hsa-miR-6792-5p, hsa-miR-5194, hsa-miR-103a-3p, hsa-miR-1468-3p, hsa-miR-516a-3p, hsa-miR-6769b-3p, hsa-miR-8072, hsa-miR-3144-3p, hsa-miR-374c-5p, hsa-miR-4446-5p, hsa-let-7c-3p, hsa-miR-4260, hsa-miR-5187-5p, hsa-miR-4424, hsa-miR-4688, hsa-miR-4736,
hsa-miR-4479, hsa-miR-142-5p, hsa-miR-655-3p, hsa-miR-1207-5p, hsa-miR-3622b-5p, hsa-miR-8055, hsa-miR-143-3p, hsa-let-7g-3p, hsa-miR-548ba, hsa-miR-320a-3p, hsa-miR-6873-3p, hsa-miR-550b-2-5p, hsa-miR-4514, hsa-miR-382-5p, hsa-miR-4671-3p, hsa-miR-122-5p, hsa-miR-1245b-5p, hsa-miR-3148, hsa-let-7a-2-3p, hsa-miR-129-5p, hsa-miR-6081, hsa-miR-1276, hsa-miR-4699-3p, hsa-miR-4723-3p, hsa-miR-29c-3p,
hsa-miR-1252-3p, hsa-miR-7153-3p, hsa-miR-6738-5p, hsa-let-7f-1-3p, hsa-miR-876-5p, hsa-miR-4783-5p, hsa-miR-4773, hsa-miR-29a-3p, hsa-miR-541-3p, hsa-miR-557, hsa-miR-4441, hsa-miR-4768-5p, hsa-miR-3662, hsa-miR-4753-3p, hsa-miR-196b-5p, hsa-miR-548f-3p, hsa-miR-19b-2-5p, hsa-miR-4711-5p, hsa-miR-369-3p, hsa-miR-30c-5p, hsa-miR-6753-5p, hsa-miR-654-5p, hsa-miR-548ag, hsa-miR-3163, hsa-miR-1915-5p,
hsa-miR-4659a-3p, hsa-miR-5590-3p, hsa-miR-548ai, hsa-miR-4644, hsa-miR-518d-5p, hsa-miR-3667-3p, hsa-miR-585-5p, hsa-miR-619-3p, hsa-miR-548x-5p, hsa-miR-3960, hsa-miR-583, hsa-miR-6754-5p, hsa-miR-3616-3p, hsa-miR-664b-3p, hsa-miR-548aq-3p, hsa-miR-544a, hsa-miR-19b-1-5p, hsa-miR-4280, hsa-miR-523-5p, hsa-miR-5696, hsa-miR-598-3p, hsa-miR-4742-3p, hsa-miR-6728-5p, hsa-miR-1298-3p, hsa-miR-4733-3p,
hsa-miR-6505-5p, hsa-miR-940, hsa-miR-5682, hsa-miR-4662a-3p, hsa-miR-6860, hsa-miR-539-5p, hsa-miR-6815-3p, hsa-miR-548c-3p, hsa-miR-548x-3p, hsa-miR-4428, hsa-miR-19a-3p, hsa-miR-1285-3p, hsa-miR-1914-3p, hsa-miR-1227-3p, hsa-miR-190a-3p, hsa-miR-6124, hsa-miR-6868-3p, hsa-miR-6760-3p, hsa-miR-335-5p, hsa-miR-641, hsa-miR-490-5p, hsa-miR-3659, hsa-miR-4770, hsa-miR-185-5p, hsa-miR-301a-3p,
hsa-miR-526a-5p, hsa-miR-7156-3p, hsa-miR-4693-3p, hsa-miR-548aj-5p, hsa-miR-1246, hsa-miR-5692c, hsa-miR-130b-5p, hsa-miR-4777-5p, hsa-miR-3680-3p, hsa-miR-6502-3p, hsa-miR-3183, hsa-miR-548g-5p, hsa-miR-374a-5p, hsa-miR-1253, hsa-miR-3925-5p, hsa-miR-518e-5p, hsa-miR-1909-3p, hsa-miR-589-3p, hsa-miR-7113-5p, hsa-miR-6795-3p, hsa-miR-486-3p, hsa-miR-653-5p, hsa-miR-4506, hsa-miR-507, hsa-miR-3123,
hsa-miR-522-5p, hsa-miR-301b-3p, hsa-miR-130b-3p, hsa-miR-6809-3p, hsa-miR-7162-5p, hsa-miR-525-3p, hsa-miR-3119, hsa-miR-5011-5p, hsa-miR-548ar-3p, hsa-miR-495-5p, hsa-miR-1206, hsa-miR-548h-3p, hsa-miR-5692b, hsa-miR-3684, hsa-miR-520c-5p, hsa-miR-9500, hsa-miR-586, hsa-let-7i-3p, hsa-miR-3184-5p, hsa-miR-7-5p, hsa-miR-595, hsa-miR-3944-5p, hsa-miR-4484, hsa-miR-634, hsa-miR-548az-3p,
hsa-miR-4650-5p, hsa-miR-382-3p, hsa-miR-6833-3p

microRNA set: titin binding (GO:0031432)
